Organism: Canis lupus familiaris
Source: Gene Ontology annotations
Aspect: biological process
Evidence codes: IEA electronic annotation

Genes annotated directly (2):
- TRMT1 (tRNA methyltransferase 1): involved in, IEA
- TRMT1L (tRNA methyltransferase 1 like): involved in, IEA

GO term: tRNA N2-guanine methylation
The process whereby a guanine in a tRNA is methylated at the N2 position of guanine.
Identifier: GO:0002940
Parent terms: is a tRNA methylation
